# combined oxidative phosphorylation deficiency 17

Organism: Rattus norvegicus
Source: Rat Genome Database disease ontology annotations
Evidence codes: ISO sequence orthology

A combined oxidative phosphorylation deficiency characterized by onset in the first years of life of severe hypertrophic cardiomyopathy that has material basis in homozygous or compound heterozygous mutation in the ELAC2 gene on chromosome 17p12.

Genes annotated directly (1):
- Elac2 (elaC ribonuclease Z 2): ISO from OMIM; ISO from ClinVar PMID:25741868

Identifier: DOID:0111496
Synonyms: COMBINED OXIDATIVE PHOSPHORYLATION DEFECT TYPE 17; COXPD17
Parent terms: is a autosomal recessive disease; is a combined oxidative phosphorylation deficiency
